# breast metaplastic carcinoma

Organism: Rattus norvegicus
Source: Alliance of Genome Resources disease annotations
Evidence codes: IEA electronic annotation

A breast carcinoma that represents a mixed group of malignant neoplasms characterized by the histologic presence of two or more cellular types.

Associated genes (1):
- Ccn6 (cellular communication network factor 6): implicated via orthology, IEA based on Ccn6 (Mmu)

Identifier: DOID:4680
Synonyms: metaplastic carcinoma of breast; metaplastic carcinoma of the breast
Parent terms: is a breast carcinoma
